initial segment of Malpighian tubule
Drosophila melanogaster, Alliance of Genome Resources curated wild-type expression

Distal segment of the Malpighian tubule. It is involved in calcium homeostasis and excretion. The initial segment of the adult is smaller than in the larva.

Identifier: FBbt:00005790
Synonyms: distal segment of Malpighian tubule
Parent terms: is a Malpighian tubule segment
Child terms with annotated genes: embryonic initial segment of Malpighian tubule (1)

Genes expressed here (1):
- tsh (teashirt): (adult stage, in situ reporter) PMID:9144216

Further genes annotated to more specific terms (1):
- Cyp6w1 (Cytochrome P450 6w1)
